epithelial cell-cell adhesion (GO:0090136)
Mus musculus, miEAA, GO Annotations indirect mature

microRNAs (13):
mmu-miR-124-3p, mmu-miR-125b-1-3p, mmu-miR-133a-3p, mmu-miR-150-5p, mmu-miR-1a-3p, mmu-miR-329-3p, mmu-miR-34a-5p, mmu-miR-34b-5p, mmu-miR-34c-5p, mmu-miR-362-3p, mmu-miR-466i-3p, mmu-miR-5101, mmu-miR-541-5p
